GO term: platelet dense granule organization
Species: Sus scrofa
Database: Gene Ontology annotations
Description: A process that is carried out at the cellular level which results in the assembly, arrangement of constituent parts, or disassembly of a platelet dense granule. A platelet dense granule is an electron-dense granule occurring in blood platelets that stores and secretes adenosine nucleotides and serotonin. They contain a highly condensed core consisting of serotonin, histamine, calcium, magnesium, ATP, ADP, pyrophosphate and membrane lysosomal proteins.
Identifier: GO:0060155
Synonyms: platelet dense granule organisation
Parent terms: is a secretory granule organization
Aspect: biological process
Evidence codes: IBA biological aspect of ancestor; IEA electronic annotation

Genes annotated directly (4):
- ABCA1 (ATP binding cassette subfamily A member 1): involved in, IEA
- UNC13D (unc-13 homolog D): involved in, IEA
- DTNBP1 (dystrobrevin binding protein 1): involved in, IBA
- SLC35D3 (solute carrier family 35 member D3): involved in, IEA
